Transcription factor: KDM6B (lysine demethylase 6B)
Species: Homo sapiens
Database: TransmiR v3, literature

Activated microRNAs (1):
- hsa-mir-1246: B cells, ChIP; PMID 36165173
